# postnatal growth retardation

Organism: Mus musculus (genes given as human orthologs)
Source: Harmonizome dataset MPO Gene-Phenotype Associations
Set type: phenotype
Association: gene-phenotype associations from phenotyping studies of knockout mice
Measurement: association by various assays depending on phenotype

Slow or limited growth after birth. (Human Phenotype Ontology, HP_0008897)

Genes (665):
ABCB11, ABCC9, ACHE, ACOX1, ACP2, ACSL3, ACSS1, ACTN4, ADCYAP1, ADGRG6, ADK, ADRA2B, AEBP1, AGT, AHI1, AHR, AK7, AKT1, ALKBH1, ANK1, ANO1, AP1G1, AP3D1, APC, APC2,
APEX2, APOBEC2, AQP1, AQP11, AQP2, AQP5, ARHGAP1, ARID5B, ARX, ASL, ASXL2, ATE1, ATF4, ATM, ATOX1, ATP7A, ATP7B, ATP8B1, ATRN, ATXN1, B4GALT1, BACE1, BAG3, BARHL2, BARX2,
BCKDK, BCL2, BCL6, BCS1L, BDNF, BHMT, BLM, BMAL1, BNIP3L, BRCA1, BRD4, BUB1B, C1GALT1C1, CA2, CACNA2D2, CACNB4, CASK, CASR, CAV1, CBS, CBY1, CCND1, CD2AP, CD36, CDC42,
CDKN1C, CDO1, CEBPA, CELF1, CEP290, CFL1, CFL2, CFTR, CGA, CHD2, CHD7, CHGA, CHRNE, CISD2, CLCN1, CLCN3, CLCN7, CLDN7, CLIP2, CLPS, CNGA2, CNPY3, COL10A1, COL11A2, COL13A1,
COL17A1, COL7A1, COLQ, COMMD3-BMI1, CPAP, CREB3L1, CREBBP, CRHBP, CRTAP, CSF1, CSF1R, CSF2, CSGALNACT1, CTH, CTSK, CTSV, CUL4B, CUX1, CYP11A1, CYP27B1, CYP7A1, DACT3, DAZAP1, DBH, DBI,
DCHS1, DDC, DDR1, DDR2, DEGS1, DHCR24, DIAPH1, DIO2, DIO3, DLG5, DLK1, DMBX1, DMTF1, DNAAF2, DNAH5, DNAJA1, DNAJC5, DNM2, DNM3OS, DNMT1, DNMT3A, DRD1, DRD2, DSG3, DST,
E2F3, EBF2, EDARADD, EDN2, EDNRB, EEF1A2, EGFR, EGR1, EGR2, EIF2AK3, EIF2AK4, EIF3C, EIF4H, ENPP1, EPCAM, EPG5, ERBB3, ERCC1, ERCC2, ERCC4, ERCC5, ERCC6, ERVFRD-1, ETHE1, ETS1,
EWSR1, EZR, FAM20C, FANCA, FANCD2, FBN2, FBXW8, FERMT1, FES, FEZF2, FGF23, FGF9, FGFR2, FIG4, FIGN, FKBP4, FKBP8, FOS, FOSL2, FOXA1, FOXB1, FOXF2, FOXJ1, FOXL1, FOXN1,
FOXP2, FOXP3, FTO, FUS, FUT8, FXR1, FZD9, G6PC1, G6PC3, GABRG2, GALC, GALNT3, GARS1, GCG, GCK, GDF6, GFI1, GGA1, GGA3, GHR, GHRH, GHRHR, GIMAP1-GIMAP5, GJA1, GLIS3,
GNAI2, GNAS, GNB5, GNG3, GNPAT, GPAM, GPC3, GPR50, GRHL1, GRIA2, GRIN1, GRIN3B, GTF2IRD1, GUCY1B1, GUSB, H2AX, H3-3A, HADHB, HAGLR, HAP1, HAX1, HBZ, HELT, HEY2, HIP1,
HLA-DQB1, HMGA2, HMGB1, HMX2, HMX3, HNF1A, HOXA13, HOXA2, HOXA5, HOXB8, HOXC9, HS6ST1, HSD17B2, HSD17B4, HSD3B7, HSF1, HTR2C, HTRA2, HYDIN, ID2, ID4, IDUA, IFT80, IFT88, IGF1,
IGF1R, IGF2, IGF2BP1, IKBKG, IL10, IL1RN, INPP4A, INPP5D, INPPL1, INS, INSR, INVS, IP6K1, IRS1, IRS4, ITGA9, ITPA, ITPKB, ITPRID2, ITSN1, JAM3, JUND, KALRN, KAT6B, KCNA2,
KCNJ1, KCNJ10, KCNJ11, KDM6A, KEAP1, KIF14, KIF19, KIF26A, KIT, KITLG, KL, KLF3, KLK4, KMT2A, KMT2C, KMT2E, KRT4, KRT6B, L1CAM, LAMA2, LAMB2, LARGE1, LATS1, LBR, LDB3,
LGI1, LGI4, LGMN, LGR4, LHX3, LIF, LIG1, LIG4, LMF1, LMNA, LPAR1, LRP6, LTBP3, LTN1, MAFA, MAML1, MAPT, MARK2, MBD5, MCHR1, MCOLN1, MDC1, MECOM, MECP2, MED1,
MEFV, MEG3, MET, MEX3C, MGP, MIR140, MMP16, MMP2, MMUT, MPZL3, MT-CO1, MTF2, MTHFR, MTM1, MUC5B, MYBL1, MYC, MYH11, MYO5A, MYO7A, NACA, NBN, NCOA3, NDUFS4, NEB,
NEK7, NEUROD2, NEUROD4, NEUROG2, NFAT5, NFIX, NFKB1, NFKBIA, NGF, NGFR, NINJ1, NIPBL, NKD1, NKX1-1, NKX2-2, NKX2-3, NLGN3, NLK, NLRP3, NMUR2, NOTCH1, NPEPPS, NPPC, NPR2, NR2E1,
NR2F2, NRARP, NRAS, NRP1, NRP2, NSD2, NTF3, NTRK2, OCA2, OCLN, ONECUT1, OPA3, OTX1, OTX2, PAH, PAPPA2, PAPSS2, PARL, PATZ1, PAX5, PAX7, PAX8, PCDH15, PCGF2, PCMT1,
PCSK1, PDE4D, PDGFA, PDGFB, PDX1, PEG3, PEX1, PEX2, PEX7, PFDN1, PGAP3, PHEX, PHF2, PHOSPHO1, PHOX2A, PICALM, PIK3C2A, PIK3CA, PIK3CB, PITPNA, PKD1, PKD2, PKHD1, PLAG1, PLAGL2,
PLCB1, PLG, PLVAP, PMP22, PNLIPRP2, PNPLA8, POLR2A, POPDC2, POSTN, POU3F2, PPARD, PPARG, PPP1R13B, PRKAB1, PRKACA, PRKDC, PRKRA, PRLR, PSAP, PSMD4, PSME3, PTH1R, PTHLH, PTP4A2, PTPN2,
PTPRS, PTS, PURA, RAB6B, RAI1, RANBP1, RAPGEF3, RARA, RARB, RARG, RASGRF1, RASSF2, RASSF9, RBL1, RBP1, RC3H1, RCAN2, REC8, RECQL4, RELA, RELN, RERE, RET, RFX3, RGS10,
RGS5, RGS7, RHBDF1, RIF1, RND3, RNF8, RPL27A, RPL29, RPL38, RPS6KB1, RRM2B, RUNX1, RUNX1T1, RUNX2, RYK, SATB1, SCD, SCN1B, SCYL1, SERPINI2, SFN, SGPL1, SH2B1, SH3PXD2B, SHARPIN,
SHH, SHISA2, SHOX2, SIRT1, SIRT6, SLC11A2, SLC12A1, SLC12A2, SLC12A5, SLC13A1, SLC17A5, SLC17A7, SLC18A2, SLC19A1, SLC1A2, SLC20A1, SLC22A5, SLC25A12, SLC26A2, SLC2A4, SLC30A4, SLC30A5, SLC30A7, SLC35C1, SLC37A4,
SLC39A13, SLC39A14, SLC4A1, SLC4A10, SLC4A2, SLC4A4, SLC51A, SLC5A1, SLC6A3, SLC6A5, SLC7A7, SLX4, SMARCAD1, SMARCAL1, SMOC1, SMS, SMTN, SNAI2, SNRPN, SNX27, SNX5, SOCS1, SOCS7, SOD2, SOX10,
SOX13, SOX3, SOX8, SP4, SPI1, SPINK1, SPPL3, SPR, SPRY4, STAM, STAMBP, STAR, STAT3, STIM1, STIM2, STK36, STRA6, SUCO, SUMF1, SV2A, SYNE1, SYNGAP1, SYNJ1, SYT2, TAL2,
TAX1BP1, TCF12, TCF3, TCIRG1, TF, TFAP2B, TFCP2L1, TGFBI, THRA, THRB, TIAL1, TK2, TKT, TLE5, TLX2, TMEFF2, TMEM119, TMEM67, TMPRSS6, TMTC3, TNFRSF11B, TNFSF11, TNNT3, TNS3, TP53,
TP53BP1, TPH2, TPST2, TRAF6, TRH, TRIB1, TRIB2, TSHR, TSN, TTC8, TUT4, TWSG1, UBB, UBE3A, UBR2, UGT8, UNC5C, UPK2, USP14, VAMP8, VCP, VDR, VEGFA, VIPR1, WASF1,
WFS1, WWOX, XDH, XIRP2, XPNPEP1, XRCC6, ZBTB20, ZC3H12A, ZDHHC13, ZEB1, ZFP36, ZIC1, ZIC3, ZMPSTE24, ZNF148

Link: http://www.informatics.jax.org/searches/Phat.cgi?id=MP:0001732
